Organism: Homo sapiens
Source: Enrichr library Orphanet Augmented 2021
Set type: genes associated with a disease
Resource: http://www.orphadata.org/

Genes (101):
- KIF18A (kinesin family member 18A)
- KIF20A (kinesin family member 20A)
- KIF5B (kinesin family member 5B)
- ANLN (anillin, actin binding protein)
- NUCKS1 (nuclear casein kinase and cyclin dependent kinase substrate 1)
- GPSM2 (G protein signaling modulator 2)
- STIL (STIL centriolar assembly protein)
- NUF2 (NUF2 component of NDC80 kinetochore complex)
- CKAP2L (cytoskeleton associated protein 2L)
- GINS1 (GINS complex subunit 1)
- CIP2A (cellular inhibitor of PP2A)
- CENPI (centromere protein I)
- CCNB2 (cyclin B2)
- PRC1 (protein regulator of cytokinesis 1)
- KIF14 (kinesin family member 14)
- XPO1 (exportin 1)
- NEK2 (NIMA related kinase 2)
- CKAP5 (cytoskeleton associated protein 5)
- BRIP1 (BRCA1 interacting DNA helicase 1)
- TTK (TTK protein kinase)
- RAB23 (RAB23, member RAS oncogene family)
- E2F8 (E2F transcription factor 8)
- SMC4 (structural maintenance of chromosomes 4)
- RACGAP1 (Rac GTPase activating protein 1)
- MKI67 (marker of proliferation Ki-67)
- POLE2 (DNA polymerase epsilon 2, accessory subunit)
- TOPBP1 (DNA topoisomerase II binding protein 1)
- RRM1 (ribonucleotide reductase catalytic subunit M1)
- ZNF887P (zinc finger protein 887, pseudogene)
- SMC2 (structural maintenance of chromosomes 2)
- GSTCD (glutathione S-transferase C-terminal domain containing)
- CSE1L (chromosome segregation 1 like)
- GMPS (guanosine monophosphate synthase)
- CDC6 (cell division cycle 6)
- CCNE2 (cyclin E2)
- RIF1 (replication timing regulatory factor 1)
- BRCA1 (BRCA1 DNA repair associated)
- ATAD2 (ATPase family AAA domain containing 2)
- KIF11 (kinesin family member 11)
- MELK (maternal embryonic leucine zipper kinase)
- CENPE (centromere protein E)
- NCAPG2 (non-SMC condensin II complex subunit G2)
- ASPM (assembly factor for spindle microtubules)
- PTPN11 (protein tyrosine phosphatase non-receptor type 11)
- SUV39H2 (SUV39H2 histone lysine methyltransferase)
- FIGNL1 (fidgetin like 1)
- ECT2 (epithelial cell transforming 2)
- KIF2C (kinesin family member 2C)
- DLGAP5 (DLG associated protein 5)
- MCM4 (minichromosome maintenance complex component 4)
- ACACA (acetyl-CoA carboxylase alpha)
- PBK (PDZ binding kinase)
- FOXM1 (forkhead box M1)
- BUB1B (BUB1 mitotic checkpoint serine/threonine kinase B)
- PRKDC (protein kinase, DNA-activated, catalytic subunit)
- DIAPH3 (diaphanous related formin 3)
- SKA3 (spindle and kinetochore associated complex subunit 3)
- HELLS (helicase, lymphoid specific)
- TPX2 (TPX2 microtubule nucleation factor)
- TICRR (TOPBP1 interacting checkpoint and replication regulator)
- DEPDC1B (DEP domain containing 1B)
- MCM10 (minichromosome maintenance 10 replication initiation factor)
- NUP205 (nucleoporin 205)
- RAD54B (RAD54 homolog B)
- DNA2 (DNA replication helicase/nuclease 2)
- KIF23 (kinesin family member 23)
- CIT (citron rho-interacting serine/threonine kinase)
- MCM8 (minichromosome maintenance 8 homologous recombination repair factor)
- KIF4A (kinesin family member 4A)
- ERCC6L (ERCC excision repair 6 like DNA helicase)
- CENPF (centromere protein F)
- NUP155 (nucleoporin 155)
- CBX5 (chromobox 5)
- KCTD3 (potassium channel tetramerization domain containing 3)
- DEPDC1 (DEP domain containing 1)
- EXO1 (exonuclease 1)
- RAD54L (RAD54 like)
- ESCO2 (establishment of sister chromatid cohesion N-acetyltransferase 2)
- PRR11 (proline rich 11)
- MSH6 (mutS homolog 6)
- ARHGAP11A (Rho GTPase activating protein 11A)
- NCAPG (non-SMC condensin I complex subunit G)
- HNRNPU (heterogeneous nuclear ribonucleoprotein U)
- UHRF1 (ubiquitin like with PHD and ring finger domains 1)
- PAICS (phosphoribosylaminoimidazole carboxylase and phosphoribosylaminoimidazolesuccinocarboxamide synthase)
- FANCI (FA complementation group I)
- KIF15 (kinesin family member 15)
- QSER1 (glutamine and serine rich 1)
- CEP55 (centrosomal protein 55)
- PLK4 (polo like kinase 4)
- KIF24 (kinesin family member 24)
- WDHD1 (WD repeat and HMG-box DNA binding protein 1)
- DSCC1 (DNA replication and sister chromatid cohesion 1)
- KNTC1 (kinetochore associated 1)
- CCNA2 (cyclin A2)
- KNL1 (kinetochore scaffold 1)
- IQGAP3 (IQ motif containing GTPase activating protein 3)
- NSD2 (nuclear receptor binding SET domain protein 2)
- POLA1 (DNA polymerase alpha 1, catalytic subunit)
- POLQ (DNA polymerase theta)
- INCENP (inner centromere protein)

Set: Chudley-McCullough syndrome ORPHA:314597
